Organism: Homo sapiens
Source: Harmonizome dataset CTD Gene-Chemical Interactions
Set type: chemical
Association: gene-chemical associations by manual literature curation
Measurement: association by literature curation

Genes (8):
BAX, BCL2, CASP3, CASP7, CASP9, CYP1A1, CYP1B1, PARP1

Gene set: DMU-212
Link: http://ctdbase.org/detail.go?type=chem&acc=C521792
